Kinase: PDK2 (pyruvate dehydrogenase kinase 2)
Species: Homo sapiens
Database: KEA3, Cheng.PPI library
Content: binding partners compiled by Cheng and colleagues

Interacting proteins (10):
HTT VSIG4 PDHA1 DLAT PDK1 HIC2 SGK1 ISOC2 PDHX AKT1
